negative regulation of SMAD protein signal transduction (GO:0060392)
Rattus norvegicus, miEAA, GO Annotations indirect mature

microRNAs (1):
- rno-miR-27a-5p
